# CD4+ T cell, Intestine

Organism: Homo sapiens
Source: CellMarker 2.0
Tissue: Intestine
Condition: normal

Marker genes (4):
- CD3: experiment (PMID 33813036)
- CD4 (CD4 molecule): experiment (PMID 33813036, 34875227)
- PTPRC (protein tyrosine phosphatase receptor type C): reported as CD45; experiment (PMID 34875227)
- TCRß: experiment (PMID 34875227)

Cell Ontology: CL:0000624
Papers: Deep Analysis of the Peripheral Immune System in IBD Reveals New Insight in Disease Subtyping and Response to Monotherapy or Combination Therapy. Cellular and molecular gastroenterology and hepatology 2021 (PMID 33813036) | Stem-like intestinal Th17 cells give rise to pathogenic effector T cells during autoimmunity. Cell 2021 (PMID 34875227)
